Nephroselmis olivacea: curated Gene Ontology annotations
Source: UniProt-GOA
Evidence codes: ISS sequence or structural similarity

serine-type D-Ala-D-Ala carboxypeptidase activity (molecular function, GO:0009002)
- ftsI (Peptidoglycan D,D-transpeptidase FtsI homolog): enables, ISS
